Organism: Mus musculus (genes given as human orthologs)
Source: Harmonizome dataset MPO Gene-Phenotype Associations
Set type: phenotype
Association: gene-phenotype associations from phenotyping studies of knockout mice
Measurement: association by various assays depending on phenotype

Genes (8):
- MEGF8 (multiple EGF like domains 8)
- SUFU (SUFU negative regulator of hedgehog signaling)
- GJA1 (gap junction protein alpha 1)
- DNAAF4 (dynein axonemal assembly factor 4)
- DYNC2H1 (dynein cytoplasmic 2 heavy chain 1)
- HECTD1 (HECT domain E3 ubiquitin protein ligase 1)
- SMARCA4 (SWI/SNF related BAF chromatin remodeling complex subunit ATPase 4)
- GPC3 (glypican 3)

Gene list: coronary fistula
Link: http://www.informatics.jax.org/searches/Phat.cgi?id=MP:0010476
